# PMC6078963-41467 2018 5311 MOESM5 ESM.xlsx-48h KD UP Vs ATAC-mgi Database Human Gene

Organism: Homo sapiens
Source: Enrichr library Rummagene signatures
Set type: gene sets mined from supplementary tables of open-access papers
Resource: https://rummagene.com/

Labelled up (760):
AACS, AARS2, AATF, ABCC4, ABCD3, ABCD4, ABCF1, ABCF3, ABHD10, ABT1, ACKR3, ACKR4, ACOX3, ACTA2, ACTC1, ACTR5, ADAMTS1, ADAMTS8, ADAT3, ADCK1, ADGRA1, ADGRV1, ADO, ADPRM, ADRB1,
AGK, ALDH1A2, ALKBH6, ALKBH8, AMT, ANGPTL3, ANGPTL7, ANKRD1, ANKRD50, ANKZF1, ANXA1, ANXA13, ANXA2, ANXA2P2, ANXA6, APBB2, APLP2, APOA1, AQP12A, AQP12B, ARFGAP1, ARHGAP35, ARHGEF37, ARL4C, ARPC5L,
ARSI, ASB15, ASCC3, ASIC1, ASPN, ASPNAT, ATP13A1, ATP1A2, ATP1B2, ATP2A1, ATPAF2, ATRIP, AUTS2, BAG3, BATF3, BBS7, BCAM, BCAN, BCS1L, BDNF, BGN, BMS1, BNC1, BTAF1, C2CD2,
C3, C4A, C4B, C4B_2, C6, CACNA1B, CACNG1, CAD, CADM2, CAMKK1, CAMSAP1, CARNMT1, CASQ1, CASQ2, CAVIN4, CCDC120, CCDC80, CCNG1, CDC42EP3, CDH15, CDH17, CDH6, CDK16, CDK6, CDK8,
CDKAL1, CDNF, CEBPD, CEBPZ, CEP97, CFAP65, CFH, CFL2, CHAD, CHRD, CHRND, CHRNG, CILP, CILP2, CKM, CLCF1, CLDN11, CLDN23, CLDND1, CLIP2, CLU, CLUH, CLYBL, CMC2, CNOT7,
COG4, COL11A1, COL11A2, COL14A1, COL2A1, COL5A2, COL9A1, COL9A2, COL9A3, COLGALT2, CPA6, CPED1, CREB3L1, CREG2, CRIP3, CRLS1, CSPG4, CTHRC1, CTPS1, CTTN, CUTC, CXADR, CXCL14, CYB5R4, CYGB,
CYP26C1, CYP51A1, CYTH3, CYYR1, CZIB, DAG1, DARS2, DBX1, DCLRE1C, DDX10, DDX19A, DDX20, DDX27, DDX31, DDX54, DDX55, DEGS2, DHRS7B, DHTKD1, DHX30, DHX37, DHX9, DIMT1, DLAT, DLX3,
DMRT2, DNAAF9, DNAJB4, DNAJC10, DNAJC21, DNAJC24, DOCK5, DOHH, DPEP3, DPH6, DPYSL5, DSP, DTWD1, DUS4L, DYSF, ECE1, ECSIT, EED, EEF2KMT, EFNB1, EGF, EGR2, EGR3, EHMT2, EIF2B5,
EIF2D, ELAC2, ELMO3, ELOVL7, ELP1, ELP3, ELP4, EMC1, EMILIN1, EMILIN2, EMSY, EN1, ENKUR, ENTREP2, EPB41L4A, EPHA4, EPRS1, EPS15L1, EPX, ESF1, EXOSC5, EXTL2, F5, FAAP100, FABP7,
FAHD1, FAM110D, FAM149A, FAM86B1, FAM86B2, FAN1, FASTK, FBLN2, FGF20, FGF3, FGFR4, FHL1, FHL2, FITM1, FJX1, FLNC, FLRT3, FN1, FOCAD, FOXA1, FOXJ1, FREM1, FST, FSTL3, FXR2,
GAA, GAREM1, GATA5, GATB, GATM, GCG, GCN1, GEMIN5, GFPT2, GLIPR2, GMPR, GNL2, GPC4, GPD1, GPR19, GPR63, GREM2, GSN, GSPT1, GTF3A, GTPBP2, GUF1, HAND2, HAS2, HEATR1,
HEATR3, HEATR5B, HEMK1, HGH1, HHATL, HHIP, HK2, HLCS, HMCN1, HMGCR, HNF1B, HNF4A, HOXB8, HPDL, HSD17B2, HSPB7, HSPG2, HTR2B, HTRA3, IARS1, IDE, IDH3G, IFRD2, IGDCC3, IGFBP3,
IGSF3, IMP4, INS, INTS5, IP6K1, IPO13, IPO4, IPO8, IPPK, ISM1, ITGA10, ITGA11, ITGA4, ITGA6, ITGB7, JADE3, JMJD6, JPH2, JPT1, KANK1, KAT2A, KCNJ1, KCNJ2, KDM4C, KDM5A,
KDR, KDSR, KIF16B, KIF7, KLF5, KLHL40, KRT18, KRT84, L3MBTL3, LAMA4, LAMA5, LAMB1, LAMB2, LAMC1, LAP3, LDLR, LEF1, LEMD3, LEPR, LIMD1, LIPT2, LMTK1, LNX1, LOXL1, LRP1,
LRP2, LRPPRC, LRRC20, LRRN1, LTBP3, LYRM1, MAPK9, MBLAC1, MCAT, MDM2, MED18, MEGF10, MEGF6, MEOX1, MET, METAP1, METTL15, METTL15P1, METTL18, METTL21A, METTL9, MGLL, MIPEP, MKS1, MMAA,
MMACHC, MMP15, MMP2, MMP8, MOCS3, MOGAT1, MON1A, MORC2, MOXD1, MPHOSPH10, MPRIP, MPV17L2, MRPL2, MRPL46, MRPL49, MRPL58, MRPS23, MRRF, MRTO4, MSTO1, MTERF1, MTFR1L, MTG1, MTHFD1L, MTHFR,
MTHFS, MTO1, MTR, MTTP, MUL1, MUSK, MVK, MYF5, MYL10, MYL7, MYO6, MYOC, MYOD1, MYOF, MYOG, MYOM2, NAA15, NAA25, NALF1, NANP, NAT10, NCBP3, NDUFAF6, NDUFAF7, NEK8,
NELFA, NELL2, NFXL1, NGEF, NIBAN2, NIPA1, NKX3-2, NLE1, NMD3, NMT2, NOAZFP, NOC2L, NOC3L, NOL10, NOL11, NOM1, NOMO1, NOMO2, NOMO3, NOP58, NOP9, NOTUM, NPNT, NR2C2AP, NRDC,
NRG2, NRP1, NRP2, NSUN5, NSUN5P2, NT5DC1, NTHL1, NTN1, NTPCR, NUDT6, NUFIP1, NUP155, NUP205, NUP210, OAF, OBSCN, OCIAD2, OGFOD1, OPTC, ORC3, OSR2, OVOL1, OXNAD1, PACS2, PAK1IP1,
PALLD, PAMR1, PAPPA, PARP3, PARP4, PAX3, PCBP4, PCDH1, PCDH11X, PCDH11Y, PCDH19, PCGF1, PCSK1, PDCD11, PDE12, PDF, PDGFC, PDHX, PDLIM7, PES1, PFDN2, PFKL, PGM2L1, PHB1, PHLDA2,
PHLDA3, PHLDB1, PHLPP2, PI15, PIGG, PITRM1, PKP3, PKP4, PLA2G4A, PLCG1, PLCXD3, PLEKHG4, PLOD2, PLPP7, PLPPR5, PLTP, PLXNB2, PMPCA, POLG2, POLR1A, POLR1B, POLR1C, POLR1H, POLR3B, POLR3D,
POLR3E, POLR3GL, POLR3H, POMGNT1, POMT1, POP4, POP5, POPDC1, PPP1R21, PPP4R1, PRDM12, PRKG1, PRMT2, PRMT3, PRMT5, PRMT6, PRMT7, PRMT9, PRPF6, PRSS12, PSPH, PSTK, PTCD3, PTCH1, PTPN12,
PTPRF, PTRH1, PTX3, PUM3, PUS1, PUS3, PUS7, PUSL1, PXMP2, PYROXD1, QRSL1, QSOX2, RAB12, RAD17, RALA, RARS1, RARS2, RASGRP1, RBL2, RBM34, RD3, RDH10, REN, RFX4, RHOBTB2,
RIOK1, RIOK2, RMP64, RND2, RPAP1, RPAP2, RPAP3, RPP25L, RPP40, RPS27L, RPUSD2, RRAS2, RRN3, RRN3P2, RRP12, RRP1B, RRP7A, RRP7BP, RRP9, RRS1, RSPO1, RTCB, RTN4IP1, SAAL1, SARS2,
SAXO2, SCN4B, SCRIB, SDAD1, SDF2, SEC24A, SEH1L, SEMA3C, SEMA3E, SEMA3G, SESN3, SFXN1, SH2D3C, SHH, SHISA4, SHKBP1, SIPA1L3, SIRT5, SKIC3, SLC12A2, SLC23A2, SLC25A27, SLC2A1, SLC33A1, SLC4A2,
SLC4A4, SLC5A9, SLC7A1, SLC9A6, SLIT2, SLIT3, SMG1, SMYD1, SMYD2, SMYD5, SNAP91, SNED1, SNX30, SOCS1, SORBS2, SOST, SOSTDC1, SOX10, SP8, SPEF2, SRD5A1, SRPX2, SRRD, STAB2, STAMBPL1,
STAR, STEAP4, STRA6, SURF6, TAGLN, TARBP1, TARS1, TASOR, TAT, TBC1D19, TBC1D2B, TBL3, TBX18, TCAP, TCIM, TENM4, TF, TGS1, THBS1, THEM6, THNSL1, THOC5, THUMPD3, THYN1, TIMM23,
TIMM23B, TIMM50, TIMM8A, TMBIM1, TMEM120B, TMEM161A, TMEM161B, TMEM168, TMEM182, TMEM186, TMEM223, TMEM242, TMEM260, TMEM38A, TMEM67, TMPRSS4, TNFAIP6, TNPO3, TONSL, TP53, TPBGL, TRIM55, TRIO, TRIT1, TRMT1,
TRMT13, TRMT2A, TRMT44, TRMT5, TRMT6, TSEN2, TSHZ3, TSPAN11, TSR1, TTC21B, TTC27, TTC4, TTC8, TTI1, TTLL12, TTN, TTYH2, TWIST2, UACA, UBLCP1, UGGT2, UPB1, USH1C, USP13, USP40,
UTP11, UTP18, UTP20, UTP23, UTP25, UTP3, UTP4, VANGL1, VARS2, VGLL2, VIRMA, VMP1, WARS2, WDR12, WDR3, WDR36, WDR43, WDR54, WDR73, WDR75, WDR89, WIF1, WNT2B, WNT5B, WRNIP1,
XDH, XPO4, XPOT, YARS1, YRDC, ZBTB37, ZC3H7A, ZDHHC7, ZIC2, ZNF385A

Study: PMC6078963
